favism
Saccharomyces cerevisiae S288C, Alliance of Genome Resources disease annotations

A glucosephosphate dehydrogenase deficiency characterized by a hemolytic reaction to consumption of broad beans.

Identifier: DOID:13628
Synonyms: Favisms; nonspherocytic hemolytic anemia due to G6PD deficiency
Parent terms: is a X-linked monogenic disease; is a congenital nonspherocytic hemolytic anemia; is a glucosephosphate dehydrogenase deficiency; is a Plant Poisoning; is a Foodborne Diseases
Evidence codes: IEA electronic annotation

Associated genes (1):
- ZWF1 (glucose-6-phosphate dehydrogenase): implicated via orthology, IEA based on G6pdx (Mmu)
